D-glucosamine catabolic process
Drosophila melanogaster, Gene Ontology annotations

The chemical reactions and pathways resulting in the breakdown of glucosamine (2-amino-2-deoxyglucopyranose), an aminodeoxysugar that occurs in combined form in chitin.

Identifier: GO:0006043
Synonyms: chitosamine catabolic process; chitosamine catabolism; glucosamine breakdown; glucosamine catabolic process; glucosamine catabolism; glucosamine degradation
Parent terms: is a D-glucosamine metabolic process; is a glucosamine-containing compound catabolic process
Aspect: biological process
Evidence codes: IBA biological aspect of ancestor; ISS sequence or structural similarity

Genes annotated directly (1):
- Oscillin (oscillin): involved in, ISS; IBA
